Organism: Saccharomyces cerevisiae
Source: YeastEnrichr library GO Biological Process 2018
Set type: genes annotated to a Gene Ontology biological process

Genes (37):
- POM152 (Pom152p)
- NUP85 (Nup85p)
- NUP57 (FG-nucleoporin NUP57)
- NDC1 (Ndc1p)
- NUP188 (Nup188p)
- MPS3 (Mps3p)
- GSP2 (Ran GTPase GSP2)
- GLE2 (RNA export factor GLE2)
- MPS2 (Mps2p)
- ACC1 (acetyl-CoA carboxylase ACC1)
- SYH1 (Syh1p)
- TOF2 (Tof2p)
- MDM1 (Mdm1p)
- NEM1 (Nem1-Spo7 phosphatase catalytic subunit NEM1)
- GSP1 (Ran GTPase GSP1)
- NUP53 (FG-nucleoporin NUP53)
- NUP120 (Nup120p)
- ASM4 (FG-nucleoporin ASM4)
- NUP145 (nucleocytoplasmic transporter NUP145)
- POM33 (nucleoporin POM33)
- POM34 (Pom34p)
- NUP192 (Nup192p)
- NUP116 (FG-nucleoporin NUP116)
- NUP49 (FG-nucleoporin NUP49)
- TOM1 (E3 ubiquitin-protein ligase TOM1)
- NUP133 (Nup133p)
- NIC96 (linker nucleoporin NIC96)
- APQ12 (Apq12p)
- BRL1 (Brl1p)
- SPO7 (Nem1-Spo7 phosphatase regulatory subunit SPO7)
- SEC13 (GTPase-activating protein SEC13)
- NUP159 (FG-nucleoporin NUP159)
- NET1 (Net1p)
- BRR6 (Brr6p)
- NUP84 (Nup84p)
- SEH1 (Seh1p)
- SNL1 (Snl1p)

Gene list: nucleus organization (GO:0006997)
